# Dyskinesia drug induced

Organism: Homo sapiens
Source: Enrichr library Rare Diseases AutoRIF ARCHS4 Predictions
Set type: genes associated with a disease
Resource: https://amp.pharm.mssm.edu/geneshot/

Genes (200):
CTIF, AOX1, C8A, GLUD1, BAAT, PHYHIP, FGL1, ALB, HAO1, MINK1, PPP1R12C, SBF1, LGI3, SCAF1, SLC22A7, PPP1R9B, PLG, TDO2, CYP4F2, BCL2L2, APOA5, MGAT4B, WBP2, ITIH4, DAB2IP,
HCN2, ATN1, C4BPA, HSD17B6, C8B, CALM3, GAS7, ZC3H7B, NDST1, PNPLA6, CDC42BPB, HP, TAOK2, ZSWIM8, OGDHL, SIRPA, CLIP2, CYP4A11, DNM1, LPA, UGT2B4, ADD1, LYNX1, NACC2, ARG1,
GLYCTK, C1orf115, CLSTN3, ORM2, AKR1C4, SPTBN4, CFHR2, ZER1, CAMKK2, EPHX1, GPT, ABCB11, ASPNAT, PPP3R1, NFE2L1, SLC25A47, C6, NR1I2, ADH6, MYO18A, NFIC, PACSIN1, CFHR5, SLC25A23, SAA4,
TMBIM1, RAB5B, KLC2, FTCD, HPX, ANGPTL3, GYS2, OTC, SLC66A2, MAPK8IP3, MAT1A, RAP1GAP, NDRG2, TEF, NUCB1, GJB1, UGT2B7, ANAPC2, ATRN, FGB, GABARAPL1, CYP2C9, NGEF, MAOB, MTND4P20,
KCNJ9, ADH1A, SERPINC1, CYP2E1, DNAJB2, SNPH, ZBTB47, BTBD2, SERPINA4, ITPK1, TMEM63B, IGSF8, ARHGEF11, INF2, C4A, TOM1L2, MTSS2, RP5-966M1.6, SLC38A3, ITIH1, KNG1, H6PD, UGT1A4, PCK1, TPCN1,
SEC14L2, KIF1C, HGD, PAH, SLC25A18, AGXT, PRKAR1B, FAIM2, EPN1, SPRYD3, TBC1D9B, ABR, MPRIP, NCDN, ABCA2, HGFAC, C9, AFM, F9, CPB2, CYP8B1, CYP2C8, APOC4-APOC2, ARHGEF10L, TPPP,
LDHD, HPR, MST1, TP53INP2, ACAP3, WDTC1, ATXN7L3, ARHGAP35, TOLLIP, ANG, SPTAN1, PLEKHM2, GRIN1, CEP170B, DGKZ, SEC16B, PROC, SLC2A2, PI4KA, DPYS, PIP5K1C, SLC22A1, PPP6R2, MAP3K10, PKD1,
PC, ORM1, ADH4, SLCO1B1, PRKACA, CAMTA2, ST6GALNAC6, AGPAT3, UROC1, GNA11, CFHR3, ALDH4A1, ABCG8, NCOR2, MBL2, NCS1, PNMA8B, CFHR4, C3P1, THRA, CAMK2A, CLPTM1, FBXL16, GRINA, ACSM5
